Organism: Homo sapiens
Source: Enrichr library Allen Brain Atlas 10x scRNA 2021
Set type: marker genes of a cell type
Resource: https://portal.brain-map.org/

Up-regulated or higher (39):
- FANCL (FA complementation group L)
- OLFM2 (olfactomedin 2)
- AEN (apoptosis enhancing nuclease)
- ZNF711 (ZFX family zinc finger ZNF711)
- LOC105377134 (uncharacterized LOC105377134)
- IGSF3 (immunoglobulin superfamily member 3)
- PALM2AKAP2 (PALM2 and AKAP2 fusion)
- CHRM3-AS2 (CHRM3 antisense RNA 2)
- LOC105377568 (uncharacterized LOC105377568)
- APMAP (adipocyte plasma membrane associated protein)
- DACH2 (dachshund family transcription factor 2)
- NRXN2 (neurexin 2)
- LOC100129620
- HPSE2 (heparanase 2 (inactive))
- MARCHF3 (membrane associated ring-CH-type finger 3)
- LMCD1-AS1 (LMCD1 antisense RNA 1)
- SRGAP1 (SLIT-ROBO Rho GTPase activating protein 1)
- NCAN (neurocan)
- AMOTL1 (angiomotin like 1)
- DTD1 (D-aminoacyl-tRNA deacylase 1)
- LOC105377632
- HIBCH (3-hydroxyisobutyryl-CoA hydrolase)
- PODXL2 (podocalyxin like 2)
- LOC101928948 (translation initiation factor IF-2-like)
- METAP1D (methionyl aminopeptidase type 1D, mitochondrial)
- CBLB (Cbl proto-oncogene B)
- SLC44A3-AS1 (SLC44A3 antisense RNA 1)
- TEX9 (testis expressed 9)
- NAP1L3 (nucleosome assembly protein 1 like 3)
- FAM133A (family with sequence similarity 133 member A)
- DTX4 (deltex E3 ubiquitin ligase 4)
- ILK (integrin linked kinase)
- ADCY3 (adenylate cyclase 3)
- N4BP2 (NEDD4 binding protein 2)
- LURAP1L (leucine rich adaptor protein 1 like)
- TET1 (tet methylcytosine dioxygenase 1)
- CNTRL (centriolin)
- SDK2 (sidekick cell adhesion molecule 2)
- LINC00290 (long independently transcribed non-coding RNA 290)

Down-regulated or lower (36):
ADGRL2 ARHGAP26 CIT CLVS2 CNTNAP5 COX7C FAM135B FRAS1 GALNT17 KCNAB1 KCNJ6 LONRF2 LRRTM3 MICAL2 NETO1 NTM PRICKLE1 RBMS1 RNF24 RUNX1T1 SAMD4A SATB1-AS1 SH3KBP1 SLC8A1 SLCO3A1
SUSD4 SV2B SYBU TBC1D4 TMEM132B TSPAN5 UNC5C VSNL1 ZMAT4 ZNF385B ZSWIM6

Gene list: Human Inh L1-5 VIP LINC01013
